GAGGCUG
Homo sapiens, miEAA, miRBase Seed family mature

microRNAs (2):
- hsa-miR-485-5p
- hsa-miR-6884-5p
